TMUB1
Homo sapiens, miEAA, NPInter mature

microRNAs (3):
- hsa-miR-1250-5p
- hsa-miR-25-3p
- hsa-miR-615-3p
